Organism: Homo sapiens
Source: Enrichr library TargetScan microRNA 2017
Set type: predicted targets of a microRNA
Resource: http://www.targetscan.org/

Genes (1875):
BTG1, PLPP6, MIDN, KLF8, RS1, NATD1, KRT32, TMEM151A, GSKIP, SPHKAP, GLTP, ZFHX3, ADRA2B, HIPK2, SFXN2, AGFG2, PLXNA4, IGDCC4, SLFN13, EXOC7, WDR83OS, SARM1, EEPD1, VEGFA, PAPPA,
SNX30, C11orf96, SOX3, ECHDC1, EXT2, MAFG, ACADL, RNASEH1, ODF2L, IRAK2, EFNA2, DDX54, CCNJ, SEC24A, CA8, ZNF367, C1orf226, SLC26A11, EIF3C, KLHL2, ELP5, GLE1, LNPK, ATRNL1, IL10RA,
SNRK, OSR2, ANK3, MICAL3, GLS2, PCDHA9, IFT74, FGF18, CPEB2, TEPSIN, MMAB, LCE6A, SCAMP5, ZNF410, VPS53, CREBRF, GP5, GPAT4, ITPRIPL2, CCND3, TMC7, ARPIN-AP3S2, NUCB1, GABARAPL1, USP13,
PLEKHM3, CNOT6L, LENG1, HECTD4, CD84, PHKA1, CCND1, EFCAB5, GNAL, TRIM66, MRS2, CDHR5, ANKRD17, PFKFB2, MFAP3L, ESRP1, FSTL4, SLC45A2, PAPOLG, MAGIX, NUBP2, HNRNPA1, HS6ST2, ZNF592, PPARGC1B,
PI4K2B, MON1B, GHR, SECISBP2, CCN4, BTBD2, RAB22A, LURAP1, VPS37C, ZNF282, CNNM2, ZC3H11A, PPP1R13B, FOXL2NB, VPS41, ZNF705D, LCOR, NMNAT2, PERP, DAGLA, FXR1, MOB4, SLC2A3, CYS1, TLE6,
RBPMS2, PSMG3, SETDB2, RAB3B, LAMP3, VPS9D1, PRRC2C, SPEN, FOXK1, CDC27, TMEM132B, PRDM4, CCDC181, PRKAG2, CT62, EXOC3-AS1, CTNND1, ADAMTS1, LAMTOR4, ADAM11, SGK3, MYRIP, PDCD4, ARAP2, PGAP6,
LGI2, RNF212, TNPO1, DNAJB4, INTS6L, BACE1, VOPP1, SCRN1, MRPL35, RIMKLB, USP7, KIF12, AFF2, NF1, FCGR1A, HOXC13, MAP3K7, BAAT, RNF43, OVOL1, NAV1, PMP22, SLC35E2B, SLC2A13, IKBKG,
ABCC3, UVSSA, EDARADD, KCND3, FBXL8, EML5, SHISA6, BTN1A1, CTDP1, KCNJ2, TMPPE, GRSF1, CHURC1-FNTB, POU2F1, CBFA2T3, DUSP9, RPL10, WDR37, INPP5A, ZNF695, DDX3Y, DNAJA4, SMO, LINC01565, DPH2,
TTC33, WASL, PSAT1, FAM110C, ZPR1, RANGAP1, OSM, SRSF10, CD276, COL4A1, ELAPOR2, VWA8, DNAJB2, MTUS2, CD93, RAB11FIP5, MIGA1, IL2RA, RICTOR, CDON, CABP7, CASR, TAF8, GABRB2, ZNRF1,
YIF1B, HABP4, PCDHA13, C6orf118, MARK4, PARN, PWWP2B, TMEM134, ARF3, MTCH2, MEX3C, STOML1, YPEL1, MIA3, ARSB, FSTL1, ITGB8, SEC14L1, RBMXL1, PPT1, SLC46A3, ASB6, COXFA4L2, WWC1, LARGE2,
RAB12, SF3B3, HAPLN4, TRMT2A, BTRC, PARD6B, DPH5, ORAI2, SLC7A2, CMTM3, LRRC58, C6orf47, FCRL2, PDZD4, AMPD3, H2AZ2, SPRED1, EOLA2, STXBP5, ABCG4, LAGE3, STXBP1, BCL9, KCNK5, DNM2,
NDP, LSM11, AP2B1, TGOLN2, MAPK3, GDAP2, HNF1A, NEURL1B, PPRC1, SEMA3D, EVL, G6PD, FGFR3, C5orf63, TRIM7, PRTG, LRCH4, PRELP, OSBPL7, MYO5A, PLCXD3, UNC80, CLDN1, PCDHA12, FXYD6-FXYD2,
NGB, GPR171, ASPNAT, TRIM6, CYP2S1, PLEKHA7, SERPINA11, CLYBL, GDPD2, KDM4B, SOX12, SIPA1L2, GALNT2, IL13, FBXW5, CEP350, CRAMP1, NUP188, SLC39A10, ZER1, LCN10, UBXN2B, LRRK1, SNRNP48, MSR1,
SLC24A2, RDH13, FUCA1, FNTB, EXOC4, CHD6, INCENP, DNASE1L1, UBR3, FAM171A1, KMT5C, NSD2, LHX3, PSAP, KRTAP12-1, GLCE, PCDHA2, LRRC57, NSMCE3, SESN1, PML, RABL3, ADAMTS6, SLC2A5, VAMP1,
UBN2, PHACTR2, PIP4P2, RND2, DCC, GABRA1, ZNF81, TM9SF4, RREB1, SYT3, MPRIP, MAPT, SKI, ARL2, RASAL2, KIF1A, FNTA, RFK, NAA15, AASDHPPT, RPRM, USP12, CWC15, KIF21A, PRR11,
ZNF362, CMC4, TGFBRAP1, CLASP1, RASGEF1B, DDX3X, TMEM167B, ALKBH3, CPSF6, AP5Z1, FGD6, EGR3, CCDC80, RECQL5, SLC22A23, DGKQ, MGST2, CSMD3, N4BP1, RIC1, RD3, TBC1D28, TREM1, RAB11FIP1, ABI2,
CBL, GABRB3, FOXL2, POFUT2, KIF16B, CDK5R1, C1orf54, CALML4, CTH, AACS, RPRML, PHF21A, KCNG4, PCDH19, SHISA2, C2orf72, LMNB2, FGF7, ERCC6L2, YRDC, PRSS27, EXTL3, EOLA1, RAD18, SYS1,
TSPAN5, FOSL1, AKAP11, GNAT1, POF1B, DGCR8, AK4, DCAF17, CLDN12, SESTD1, BZW1, MYL2, PIK3R3, STK40, SEC14L4, DCANP1, TPRG1L, SELENOS, TMCC1, B3GAT1, LHPP, MBD1, PRKAR2A, INSR, TERF2IP,
CACNA1I, ACTC1, SOCS6, ST3GAL5, TRIOBP, NEBL, PCDHA7, QKI, POPDC1, LRP6, CPN2, MTCL3, STRN, SLC6A8, USP25, B3GNT3, MNT, PPM1H, OTUB1, GNAI3, PCDHA6, NDST3, EGLN2, EYA4, SLC25A30,
AQP11, USH2A, DIPK2A, TGIF2LY, EEF2K, CD209, VPS13B, NFE2L1, SMURF1, CYB561D1, SGK2, ZBTB40, ZNF548, STARD13, TRAF5, IVD, ABCF3, SH3BP4, CENPN, CYB561A3, NUDCD3, PDE11A, TIMM10B, PPP2R2D, SRPK1,
MYH10, TCF7L2, CDC37, ISLR, DMD, ARL5B, DNAJA2, AMIGO3, MAMDC2, CYB5D1, NUP210, RHBG, SLC9B2, CACNA2D4, UBE3B, KCNK10, ALDH1A3, SLC35G1, RPA4, CMTM4, PTK7, GALC, WDHD1, NLRX1, HMGA2,
CLCN5, SOBP, ASTN1, L1CAM, LMTK1, DNAJB14, CC2D1B, HECTD1, FAM111A, TELO2, FASN, TMEM139, MBNL2, KCTD7, ZNF280D, TVP23C, PAIP2B, PAFAH1B2, MECP2, NHLRC2, KIF5A, LDHA, FGF9, IGF2, AKT3,
PTBP1, LSP1, EIF3CL, GSTCD, RUNX3, KLK10, FNDC4, LIPG, CCND2, RAPGEF1, PSAPL1, SLC13A3, NTNG2, CDC25C, DIXDC1, ZBTB44, NLRC3, MACF1, TTC23, CRPPA, RHOG, MAPK8IP2, FOXN1, TBX4, IFNGR2,
CANT1, SIRT5, ZNF488, LRIT1, FAM135A, ATXN7L2, SMOX, C3orf70, ZNF704, RAB11FIP2, DMTF1, PEX13, PBLD, CHAC1, SLC38A3, ZNF215, HSPA12A, TENT2, ZC3HAV1L, JAKMIP3, B4GALT7, GNG7, PLSCR4, PTPN12, PIK3IP1,
AOPEP, TRIM36, SLITRK4, P3H2, ACADSB, TNK2, ATP7A, ZNF177, SLFN11, WBP11, APOL6, DRAM1, ABI3, TRPM7, NFYA, PRH2, ACOX1, ANAPC2, CSMD1, UMPS, SHANK2, NISCH, IL36RN, TMEM245, NSMF,
ZFP91, GREM2, TRAM1, RBM23, PNP, CD28, GLT1D1, RNMT, RSBN1, ZHX3, FASTKD2, ELMOD1, ASPH, GET4, ENSA, KIAA1671, KPNA3, PPP1R12B, MEX3B, EPHA7, ZXDC, SCRT2, ARSA, TCHP, F11R,
CCDC25, VEZF1, RANBP10, EIF4H, TOR1B, CD82, SLC25A12, DPY19L1, KIF4B, ZNF76, EFHD2, PACRG, ENO2, KIF5C, CNTNAP1, SNTB2, MRPS18A, APOC3, PPP1R11, RPUSD4, SOWAHD, HERC2, TBC1D8B, RTL8A, RALGAPB,
CBX5, UBE2Q1, WNT2B, TGM2, G2E3, DCAF4L2, ADAMTS5, IGF1, BSN, CYREN, NICOL1, RAF1, CAPRIN1, F8A1, MAN2A2, IPO7, LRRFIP1, ATP5MC3, ARHGDIA, MTMR3, EPHA8, SEC31B, PTGIR, VAPB, CNNM3,
RALGAPA1, C3orf18, SMAD9, PSD4, SOCS5, OLIG1, SLC9A8, PABIR1, AP1S3, E2F3, PI4K2A, BPTF, LRCH1, C1QTNF3, AMT, CLEC4G, GFAP, HEATR1, AKT2, MTRNR2L6, CYCS, MLC1, USP2, NANOS1, DKC1,
ADAMTS3, PTH, CREB5, MCU, RNF207, ZIC1, RALGDS, VTCN1, TBC1D22A, ADORA2A, AGK, SNN, LINC03042, FNDC8, RPTN, ATPAF1, GBP5, BMP8A, POM121, EMC4, ST8SIA3, GNL1, MKNK1, MSC, SOX5,
ATP2A2, TMEM185A, CLCN4, CBX4, ZNF578, SETX, ARHGAP44, WDR20, KIF2C, RYBP, CNTN3, RAB11FIP4, FBXL18, BICRAL, ERCC6, FAM32A, MYLK, MGAT3, PSMB2, PIK3R6, RNF149, TMEM74B, BCL2, ABCF2, MVB12B,
ZSCAN31, CCDC137, EPB41L4B, CA6, SEC62, PRR34, ITK, HDAC2, CCDC68, WDCP, ETFRF1, SH3BP2, FECH, PNPLA6, SYTL4, ING5, FBRSL1, BMPER, OSCAR, KSR2, AGPAT3, SPCS3, RCOR1, PHOX2B, WSB1,
C12orf76, SPEG, ANKRD13B, ENTREP2, FNIP1, MINDY2, MMEL1, ZBTB24, SHOX2, CDV3, PCDHA4, UBL4B, PLPP1, SVIL, SLC4A4, LHX1, METTL8, RBM20, CACNB1, DYRK1B, KIF1C, SMAD4, DMPK, USP31, TLE4,
PRKD3, DDI1, KCNN4, ADCY5, LCA5, OTUD3, ARMH4, ADAMTS2, TFG, RHOT2, NPY2R, DEPDC5, SMARCA1, AREL1, IFNLR1, UBE3C, FAM222B, FGFR4, STRADA, PNPO, ITGB5, PLEKHM1, MYO5B, RPRD1A, MBP,
BTLA, BMPR2, IFFO2, GALNT13, EMC6, WNT5A, ZDHHC23, UBQLNL, AMER1, HELZ, FAM86B1, TLK1, ATAD5, B4GALT1, TSC22D2, DMAC1, BAIAP2, CDC14B, FBXO33, ZNF691, GRIN2A, SON, AP3D1, BCAS1, CELF4,
CLMN, DCP1A, JADE2, PTPRR, STK33, SNPH, GJA3, TTYH3, JARID2, ANO10, TFPI2, PMP2, DENND4A, PTDSS1, CYP27C1, STAMBP, TFCP2L1, CD2AP, LRP10, PLEKHG4B, LINC01465, SLC20A2, SLC17A9, ZNF516, PLS1,
ZNF747, PIK3C2A, REEP3, SKIL, DAPK3, KMT5A, EIF2S2, CCNE2, HTR3C, GPC3, CDC34, RAPH1, ANP32E, PLEKHA6, MCFD2, KIAA0319L, VPS13D, ATXN1L, FOXD2, TRAF3, ENTPD1, SPTAN1, XRRA1, APLP2, ASB1,
URB1, TNRC6B, LYPLAL1, OTUD4, TIGD6, NOL12, SLC4A7, LPP, RHOJ, PRKAR1A, TXNDC5, PTPN3, GLB1L2, RMND5A, ZBTB34, UBE2K, MTHFR, POLR3A, ZNF317, ATG5, DCP2, ACVR2B, SLC35E2A, CCDC83, SDCBP2,
POLE, CAPZA2, SRPRA, AP5S1, VPS33B, ICMT, KCMF1, IPO9, KCNQ5, TRAK1, ANLN, LDB3, RBFOX3, CAST, ZDHHC3, ZKSCAN8, HSPG2, FGF2, SNX29, PLEKHA1, ESYT1, TTC7A, TMPRSS5, ACSL4, ATP5MF-PTCD1,
DCAF4, VDAC1, MMS22L, BNIP1, TLK2, AGER, UBXN4, VCL, FRY, KPNA6, ZNHIT6, SZRD1, GFER, LRP3, TMEM248, KCNAB2, ZNF449, PTCD3, KIF2A, CACNA1C, DIS3L2, C5orf47, MAP2K2, SH3BGRL2, PCDHA8,
WEE2, ELP3, STK32C, GRK6, DPF1, CYP26B1, SRP68, EYA1, ARMCX1, AFG2A, PRKCG, TSPYL2, PRKCB, GOT2, MAP2K4, ALS2, ZSCAN9, AMOTL2, KMT2A, MAVS, NRN1, SIK1, KSR1, SPON2, TSPAN11,
ETNK1, RAB3IP, TESMIN, MELTF, RBMS2, SEC22C, SYNDIG1L, PLEKHA8, GLG1, CDHR1, TRIM56, LOXL2, TRIM35, SLC25A53, ST6GAL2, SDK1, GAK, ALDH3B2, GPRASP1, ZNF780B, TMEM237, ONECUT2, POU3F2, EML6, DMRTA2,
SAXO2, TYW1B, PTPN20, VWA1, PISD, IFIT5, SHC3, SEMA6D, EFNB2, FKBP5, RORA, TMEM184A, PXDN, ZCCHC24, MRPL40, CHEK1, ROGDI, ADAMTSL5, ABLIM1, BMPR1B, NKD1, RCL1, BCR, ELAC1, RNF40,
DCAF10, FGF8, RBSN, FKRP, PCDHAC2, TLN1, C10orf105, NARS1, COXFA4, PYGO2, LURAP1L, ARMC1, SEC61A1, BRWD1, DNAJC16, PRDM16, FOXP4, SLC16A8, LIMS3, SORBS1, KDSR, TEAD1, PRKCZ, SEL1L3, DDX28,
AGA, PTGR3, EIF4EBP2, KLK2, PDK3, PPFIA3, EZH1, ACTR2, GPR107, SYT10, CANX, ZNF697, BTBD9, SYNGR3, PEX12, SLC31A1, ACVR2A, PGP, CASQ2, CREG1, ADAT2, USP18, SMU1, GNA15, MYO7A,
RAB6B, KCTD15, LAMP2, MED26, SOX11, PPIF, PLEKHA5, FXYD2, TFAP2A, PPM1A, ATP11A, TLCD3B, ITPKC, TLL1, KIAA0930, CDS2, SPTBN2, HIC1, MYB, PPP6R3, SRC, NFATC1, NPLOC4, TGFB2, APOBEC3F,
SPRYD3, DERA, CDC25A, COL6A2, DOT1L, COL6A1, CLLU1, TSHZ2, ZFHX4, ALPK1, CTDSPL, REX1BD, RGMA, SDHAF2, SLC18A1, BTBD3, GPR26, TRAFD1, FNDC7, TNFRSF19, H6PD, TMEM250, CDK17, ZNF554, CSPG4,
DBH, SEMA4D, SLC9A1, CKAP4, HGSNAT, LY9, CRIPTO, CACUL1, SLC39A8, APLN, NSD1, SNRPD1, SORBS2, ALG1, CAPN6, ARHGAP5, XPO7, CLTC, RBMS1, SLC2A4, TRERF1, HAUS3, THEM4, TNK1, PDLIM5,
RHBDD1, SAMD8, SRRD, NBEA, SLC30A8, SALL1, ADIG, PRKCA, CUL3, DNAL4, RNF138, ARHGAP35, RECK, KATNAL1, ARHGAP4, SLC2A14, ASAP1, ADCY1, TMEM185B, KANK1, DPP9, TEX19, SLC46A1, ORMDL1, HUS1,
RBM38, KCNJ10, CDADC1, CMIP, IL17REL, KLK6, RBM12, ZMYM2, POLR3F, SPEF1, KIRREL3, ITGAM, ABHD5, ZNF212, MACC1, MYCL, UBE4B, USP53, RUBCNL, BBC3, SGK1, PDLIM3, ZNF701, TUB, SHB,
ZBTB46, CPEB3, CCDC85C, OCRL, OOEP, EDA, TMEM229B, ELMOD3, NMT2, PABIR3, ERCC4, ATXN7L1, SPAG7, MAP2K1, SMURF2, MRPS2, DGCR2, NAPEPLD, FUBP1, ICA1L, TTBK1, FBXW7, EEIG1, CNGB1, NYNRIN,
CLEC2D, DNAJC24, IGF2BP3, PRKACA, WWC3, SYNPO, GNL3L, PLAGL1, PDCD7, DESI1, GRK2, ST3GAL1, UNC5B, ALOX12, XPO4, PARVA, ERLIN2, BCL11B, RNF41, PTCD1, PMEPA1, KIAA0408, HDLBP, MGRN1, GRM1,
TFEC, TRMT5, A1CF, TBP, THUMPD1, CCR9, MOB3B, ARCN1, ACOXL, POM121C, IL17RA, IP6K1, ENOSF1, MARCHF1, SEC14L5, GSTT2, CALM1, KCNH2, YTHDC1, RBM6, FAM120AOS, SLC24A3, TIGAR, CHPF, PAK2,
INSL6, NDUFA10, KHNYN, ANKRD33B, PDE1B, HNRNPA1L2, COL6A5, TMEM100, ZNF217, KCTD14, RUNDC3B, PFKFB4, ALX4, BTAF1, MMP16, COL1A1, MYBL1, UNC5D, GRK3, TMEM47, RUNX1T1, WEE1, ZBTB39, ATXN2, NTN3,
SLC12A2, UTP25, BCL2L12, ZNF622, CALN1, TP53I11, TM2D2, PURA, MRPS25, CD177, SYDE2, EFNA5, STYX, SLC19A2, HLX, MASP1, TK2, RNF216, GATD1, LUZP1, KLHDC8B, TUT1, FAM78A, ATG4B, PARD6G,
GPS1, USP45, TBL1XR1, NID1, TMPRSS15, LRIT2, KIF21B, LINC03040, MEAK7, ZBTB32, NAA40, CD47, WWP2, GOSR2, ASCC3, RASA4, UBR1, SNAP47, PPFIA4, SERPINB9, AKIRIN1, NDUFC2-KCTD14, CDCA4, CDC50B, ATP4B,
CHST3, BDH2, FZD10, GNA12, CASK, PPP3CB, OSCP1, ZFAND5, CD2BP2, RAD9A, KL, PELI3, LRRC14, GTPBP1, SYT6, HLA-DQA1, JRK, EIF4EBP1, PCDH9, WDR59, RGP1, SNX9, ESRP2, TNFSF10, GSTT2B,
BNC2, SRCIN1, RPS6KA6, SIGLEC10, CLSPN, PTPA, C1QTNF1, ACSBG1, JOSD2, PITPNM3, RGS5, RAB40C, ZNRF3, INSYN2A, ABHD2, MAFB, CCDC86, HSD3B7, CXCL10, SPATA33, GPD1, SLC6A6, LARP1, LYNX1, CDK5RAP1,
LNX1, ZC3H6, IRGQ, POU2F2, B3GALT6, ST3GAL4, SIRT4, PLXNC1, HOXD9, SMAD2, GFPT1, ZNF654, PCDHA11, CCNYL1, RNF125, CD5, SLC12A7, IKBKB, COPS7B, NLN, KLHL26, WDR82, TCP10L2, OTP, DCAF8,
MEPCE, FEZ1, WNK3, ZNRF2, FYRD1, C10orf95, SLC11A2, ACACB, PARM1, AHSA1, EIF4G1, PPP2R5C, IGF1R, ARK2C, DLGAP2, TTC31, NECAP1, GIGYF1, OTUB2, TPRX1, CDC42SE2, CGNL1, SPHK2, BTF3, CLIC5,
ALDOB, ZNF497, PCDHA10, SLC5A5, GUCD1, GGPS1, TRMT9B, CIDEA, IQCE, CCDC50, PTPRN, TLR4, CLUH, MEFV, WIPI2, FAM86C1P, IGF2R, TMEM170B, CCNP, PCDHA1, SETD6, RPTOR, KCNJ16, EHD1, GOLGA1,
SPOUT1, RET, RNF208, MOV10, SPTLC3, IFITM10, RAB10, TCF7, TBC1D8, NAPG, WNT4, UNC13A, NUFIP2, ANKH, WDR36, ZBTB41, SEPTIN3, XDH, LRRC8A, USP32, KRTAP12-2, PPM1D, COLGALT2, ZNF423, LIMS4,
GPR88, PIGA, ADGRL1, SRGAP2, SUSD6, MAGEA5P, FUT2, ZMYND8, NT5DC3, YOD1, LGMN, EFNB1, PIK3R1, MARCHF9, DGKE, PCDHAC1, CAMSAP2, XYLT1, ARHGEF12, MYOZ3, PCDHA3, CALML5, PIP4P1, CD200R1, KLHDC7B,
LPAR4, HOXD1, DCAF7, WNT3A, CCDC148, ANGPT2, MIB1, TSEN2, SLC7A5, FAF2, NEDD4L, KCNH4, RSPO3, HAUS6, C19orf12, GRPR, PURG, NMT1, CHD9, FGFR1, NIN, SLC25A44, LRATD2, RTN4, ARL3,
GJD3, PNRC2, ZDHHC21, C14orf180, CFAP45, MYOM3, ADM2, FANCA, ANK1, PYCR2, IYD, NTN1, B4GALT5, NUTF2, SHISA9, ZNF629, RIMKLA, DECR2, PSME3, PLIN4, SMIM43, SMPD3, YIPF6, NYAP1, IL20,
CCDC6, NAE1, ANXA11, SENP5, TOM1L2, TOR4A, SMAD7, TRIM9, DUSP2, CCDC97, ARLN, HIVEP2, IL33, SEPTIN2, ZC3H12C, CARS2, TMTC2, CDC37L1, HOXB4, CELF3, SYNRG, MAF, RNF14, MMP24, DNALI1,
ELOVL7, ANKRD46, DCUN1D5, GID8, CASKIN1, SBNO1, SDK2, SREK1IP1, NUDT11, FAM81A, IPPK, PDE7B, TRIM54, FOXF1, PTPRD, PEX10, GADD45G, TRAPPC10, MGAT4A, CREBL2, GSDMD, CCNE1, KBTBD2, SNRPB2, BORCS8,
SYNPO2, TNFSF13B, OMG, IST1, ASH1L, HTR4, RBFOX2, NKX2-1, GCNT3, DENND1B, ELL2, SCAI, DCTN5, FXN, LTBP1, SLC26A4, SFXN1, CTSC, FBXO21, DNAJC5, GID4, L2HGDH, RAB11A, COL4A4, ACOT13,
RTF2, SLC66A1LP, EHHADH, SCAMP4, ARPP19, PSMD7, REG4, UCP3, CYB561, BMPR1A, NEO1, USP22, CMPK1, USP6, TMC8, IRF4, NFYC, AVL9, FHDC1, PPP2R1B, NDOR1, PPP1R2, TAT, TSPAN18, FLNA,
BCL9L, MIER2, ZDHHC22, CBX2, NXPE3, PHF14, BRPF3, BCAP29, ARMC10, C2CD2, CTDSP2, SPRY3, ZNF559-ZNF177, ANKS1A, HEMK2, NKX3-1, CHRNB2, INKA2, MYCBP2, POMT2, ARB2A, ACTR3B, ANKRD52, ARHGAP32, CERK,
PDAP1, ZFP41, LGALS8, CPED1, HMGA1, MIEF1, CNKSR3, WT1, IL16, ATP1B2, PLAG1, TCIM, BRD8, RAPGEF2, FOXP2, TRIM37, RAB11FIP3, ADAM10, C8orf44-SGK3, DCLK1, LY86, IL20RA, MEOX2, HTR2A, FNDC3B,
ARHGAP28, IHH, EIF4E, SETD1B, INSYN2B, IRF2BP2, TEX22, DHCR24, KIF5B, MYH11, HSPA8, C1QTNF2, GPR63, LRRC55, KAZN, KIF23, YAP1, MOCS1, FADD, NOL4, CRELD1, SLIT1, SYNJ2BP, MTAP, ERI1,
DNAAF3, SLCO2A1, RAB9B, PSKH1, MOSMO, CDC14A, CTNNA1, PIRT, GSG1, PTPRS, LIMD2, CLTB, MTPAP, TENM2, KLHDC10, FAM43B, ORC4, ELAC2, NKPD1, SULT4A1, CPXM2, ZMAT3, SLC6A1, GPX8, DZIP1,
LCE1E, DYNC1LI2, ZC3H13, TAOK1, DDHD2, CRH, CHMP6, FAM91A1, GNAQ, SLC36A1, KCNJ5-AS1, PAFAH1B1, FCHSD2, SALL3, RIC8B, CACNA1E, UHMK1, KIAA1143, RNF213, SEC16A, ENTREP1, STXBP5L, AP3S2, CIDEB, ZFYVE28,
RNF144B, NUP50, C1orf21, PPIE, GAN, PCDHA5, ARHGAP20, ODAPH, LANCL1, ZNF705A, PGM2L1, TPM1, RAD52, SPICE1, DENND6A, PXMP4, THRB, GABRP, EIF4B, SEMA6A, CCL5, STOX2, SLC12A5, MAP7D3, LZTS3

Gene set: hsa-miR-503
